# MEIS3P1

Organism: Homo sapiens
Source: miEAA, miRTarBase mature

microRNAs (38):
hsa-let-7a-5p, hsa-let-7b-5p, hsa-let-7c-5p, hsa-let-7d-5p, hsa-let-7e-5p, hsa-let-7f-5p, hsa-let-7g-5p, hsa-let-7i-5p, hsa-miR-1193, hsa-miR-1238-5p, hsa-miR-1255a, hsa-miR-1255b-5p, hsa-miR-184, hsa-miR-3134, hsa-miR-3689d, hsa-miR-3911, hsa-miR-3927-3p, hsa-miR-3940-5p, hsa-miR-4302, hsa-miR-432-3p, hsa-miR-4458, hsa-miR-4481, hsa-miR-4500, hsa-miR-4507, hsa-miR-4697-3p,
hsa-miR-4745-5p, hsa-miR-4758-5p, hsa-miR-4804-5p, hsa-miR-5587-5p, hsa-miR-5683, hsa-miR-6733-3p, hsa-miR-6744-5p, hsa-miR-6793-5p, hsa-miR-6801-5p, hsa-miR-6831-5p, hsa-miR-6851-5p, hsa-miR-7847-3p, hsa-miR-98-5p
